microRNA set: pulmonary artery endothelial tube morphogenesis (GO:0061155)
Species: Mus musculus
Database: miEAA, GO Annotations indirect mature

microRNAs (3):
mmu-miR-106b-5p mmu-miR-17-5p mmu-miR-20a-5p
